Organism: Homo sapiens
Source: Enrichr library Enrichr Users Contributed Lists 2020
Set type: gene lists contributed by users
Resource: https://maayanlab.cloud/Enrichr

Genes (111):
GALNT10, SNHG16, AK5, GLIS3, TTC28, CCDC136, PPFIA4, PARP1, EPS8L2, FZD2, MGAM, EMP2, COL15A1, ABCA8, GPR75-ASB3, INPP1, ADAMTS16, CTNNA1, JPH1, TMOD2, GARNL3, DLC1, PRIMA1, TNIK, MAP4K4,
OCEL1, FGD4, PPFIBP2, MTTP, CHST11, COBL, ADAM19, MAP1B, LRRC15, ASB3, RAB31, COL25A1, LPP, EHD4, TTC23, FLNC, LBH, SUSD1, FLNB, DUSP22, HSPG2, AHRR, TMEM107, LOXL2, PHACTR1,
ANTXR1, PLEC, LYPD6, VPS13D, NFE2L3, MYO1B, TECPR2, VGLL3, PPP1R16B, ZBTB7B, PKD1L1, PIK3IP1, PDZRN3, RASGRF2, WIPF3, TMEM178B, GNG2, IGFBP7, SLC35F1, MN1, GRIK1, STAU2, NPNT, PACRG, LMTK1,
EHD3, MICAL3, SH3PXD2A, MROH8, CDH24, PALLD, SORBS1, TRAM2, STXBP6, RILPL1, SAMD12, FILIP1, DMD, PTPN14, CDH2, HDAC9, CREB3L1, DPYD, CTF1, DRC10, SEL1L2, SH3RF1, ZDHHC2, MB21D2, RGR,
EXT2, LAMB1, TANC2, MYH9, ATXN7L1, PLOD3, VOPP1, MYOM1, ADD3, MOXD1, DCLK2

Gene list: ATACseq melanoma cell line timepoints
